Disease: Barakat syndrome
Species: Homo sapiens
Database: DisGeNET, all sources
UMLS: C1840333
Class: Disease or Syndrome

Score 0.3 or more (1):
GATA3

Score below 0.1, mostly text-mined (16):
- DGS2 (DiGeorge syndrome/velocardiofacial syndrome complex 2)
- HPT (hypoparathyroidism)
- DGCR2 (DiGeorge syndrome critical region gene 2)
- QRSL1 (glutaminyl-tRNA amidotransferase subunit QRSL1)
- PARP1 (poly(ADP-ribose) polymerase 1)
- STS (steroid sulfatase)
- COL11A2 (collagen type XI alpha 2 chain)
- ESR1 (estrogen receptor 1)
- HSP90AA1 (heat shock protein 90 alpha family class A member 1)
- PTH (parathyroid hormone)
- SLC18A2 (solute carrier family 18 member A2)
- SP1 (Sp1 transcription factor)
- ZNF2 (zinc finger protein 2)
- GCM2 (GCM transcription factor 2)
- ZFPM2 (zinc finger protein, FOG family member 2)
- ZNF72BP (zinc finger protein 72B, pseudogene)
